Organism: Drosophila melanogaster
Source: Gene Ontology annotations
Aspect: molecular function
Evidence codes: IBA biological aspect of ancestor; IDA direct assay

Genes annotated directly (1):
- dnk: enables, IDA PMID:34768989; IBA

GO term: thymidine kinase activity
Catalysis of the reaction: ATP + thymidine = ADP + thymidine 5'-phosphate.
Identifier: GO:0004797
Parent terms: is a deoxynucleoside kinase activity
